microRNA set: voltage-gated sodium channel complex (GO:0001518)
Species: Homo sapiens
Database: miEAA, GO Annotations indirect mature

microRNAs (97):
- hsa-miR-1910-3p
- hsa-miR-335-5p
- hsa-miR-1284
- hsa-miR-6516-5p
- hsa-miR-4309
- hsa-miR-3685
- hsa-miR-122-5p
- hsa-miR-6817-3p
- hsa-miR-1827
- hsa-miR-4294
- hsa-miR-3619-5p
- hsa-miR-7110-3p
- hsa-miR-455-3p
- hsa-miR-8082
- hsa-miR-4279
- hsa-miR-4640-3p
- hsa-miR-4632-3p
- hsa-miR-582-3p
- hsa-miR-4710
- hsa-miR-377-3p
- hsa-miR-6810-3p
- hsa-miR-6873-3p
- hsa-miR-3151-5p
- hsa-miR-4722-3p
- hsa-miR-6727-3p
- hsa-miR-6748-3p
- hsa-miR-362-3p
- hsa-miR-6785-3p
- hsa-miR-185-3p
- hsa-miR-6499-3p
- hsa-miR-1289
- hsa-miR-3198
- hsa-miR-129-5p
- hsa-miR-4530
- hsa-miR-192-5p
- hsa-miR-4262
- hsa-miR-384
- hsa-miR-3941
- hsa-miR-4257
- hsa-miR-8485
- hsa-miR-6837-3p
- hsa-miR-4746-3p
- hsa-miR-6088
- hsa-miR-6754-3p
- hsa-miR-4795-5p
- hsa-miR-1225-3p
- hsa-miR-7975
- hsa-miR-5699-3p
- hsa-miR-210-3p
- hsa-miR-377-5p
- hsa-miR-4789-5p
- hsa-miR-5585-3p
- hsa-miR-143-3p
- hsa-miR-181b-5p
- hsa-miR-6747-3p
- hsa-miR-4755-3p
- hsa-miR-181c-5p
- hsa-miR-181a-5p
- hsa-miR-6514-5p
- hsa-miR-1296-3p
- hsa-miR-6895-3p
- hsa-miR-296-3p
- hsa-miR-2467-3p
- hsa-miR-4471
- hsa-miR-329-3p
- hsa-miR-136-3p
- hsa-miR-181d-5p
- hsa-miR-412-3p
- hsa-miR-1233-3p
- hsa-miR-1228-3p
- hsa-miR-6752-3p
- hsa-miR-7855-5p
- hsa-miR-6086
- hsa-miR-5571-3p
- hsa-miR-8055
- hsa-miR-4537
- hsa-miR-8059
- hsa-miR-6778-3p
- hsa-miR-657
- hsa-miR-6846-3p
- hsa-miR-4489
- hsa-miR-8064
- hsa-miR-4708-3p
- hsa-miR-186-3p
- hsa-miR-4534
- hsa-miR-4283
- hsa-miR-6511a-5p
- hsa-miR-4708-5p
- hsa-miR-150-5p
- hsa-miR-761
- hsa-miR-214-3p
- hsa-miR-4299
- hsa-miR-1976
- hsa-miR-6801-3p
- hsa-miR-4421
- hsa-miR-3124-3p
- hsa-miR-4770
